Disease: peeling skin syndrome 6
Species: Homo sapiens
Database: Alliance of Genome Resources disease annotations
Description: A peeling skin syndrome that has material basis in homozygous mutation in the FLG2 gene on chromosome 1q21.3.
Identifier: DOID:0070525
Synonyms: PSS6
Parent terms: is a peeling skin syndrome
Evidence codes: IAGP association of genotype and phenotype

Associated genes (1):
- FLG2 (filaggrin 2): implicated, IAGP
